# PMC8926248-pone.0264138.s001.docx-1-IKZF1 IKZF1

Organism: Homo sapiens
Source: Enrichr library Rummagene transcription factors
Set type: gene sets mined from supplementary tables of open-access papers
Resource: https://rummagene.com/

Genes (26):
INPP4B IRF2 IRF4 IRS2 JAK1 JAK2 JAK3 JUN KDM5A KDM5C KDM6A KDR KEAP1 KEL KIT KLHL6 KRAS LTK LYN MAF MAP2K1 MAP2K2 MAP2K4 MAP3K1 MAP3K13
MAPK1

Study: PMC8926248
